Organism: Mus musculus
Source: Rat Genome Database disease ontology annotations
Evidence codes: IEP expression pattern; IMP mutant phenotype; ISO sequence orthology

Genes annotated directly (17):
- Ager (advanced glycosylation end product-specific receptor): ISO PMID:22114731
- Ccl19 (C-C motif chemokine ligand 19): IEP PMID:19783686
- Ccr7 (C-C motif chemokine receptor 7): IMP PMID:19783686
- Cd209d (CD209d antigen): ISO PMID:21381282
- Cftr (CF transmembrane conductance regulator): severity, IMP PMID:22135344
- Chit1 (chitinase 1): ISO PMID:32184111
- Clec1a (C-type lectin domain family 1, member a): ISO from CTD; ISO from ClinVar PMID:25741868 | susceptibility, ISO from OMIM
- Clec7a (C-type lectin domain family 7, member a): ISO from CTD; ISO from OMIM; ISO from ClinVar PMID:25741868
- Crp (C-reactive protein, pentraxin-related): treatment, ISO PMID:20879853
- Il15 (interleukin 15): ISO PMID:16893395
- Mbl1 (mannose-binding lectin (protein A) 1): susceptibility, IMP PMID:20064561
- Mbl2 (mannose-binding lectin (protein C) 2): susceptibility, IMP PMID:20064561
- Ptgdr2 (prostaglandin D2 receptor 2): treatment, ISO PMID:24329550
- S100b (S100 protein, beta polypeptide, neural): ISO PMID:22114731
- Tlr1 (toll-like receptor 1): susceptibility, ISO PMID:16461792
- Tlr2 (toll-like receptor 2): IEP PMID:19781388
- Tlr6 (toll-like receptor 6): susceptibility, ISO PMID:16461792

Further genes annotated to more specific terms (28):
- Fgf2 (fibroblast growth factor 2)
- Tlr9 (toll-like receptor 9)
- Ptx3 (pentraxin related gene)
- Ccl20 (C-C motif chemokine ligand 20)
- Itih4 (inter alpha-trypsin inhibitor, heavy chain 4)
- Elane (elastase, neutrophil expressed)
- Vegfa (vascular endothelial growth factor A)
- H2-Ab1 (histocompatibility 2, class II antigen A, beta 1)
- Plat (plasminogen activator, tissue)
- Ccl17 (C-C motif chemokine ligand 17)
- Tlr4 (toll-like receptor 4)
- Cxcr3 (C-X-C motif chemokine receptor 3)
- Il1a (interleukin 1 alpha)
- Tnfrsf1a (tumor necrosis factor receptor superfamily, member 1a)
- Icam1 (intercellular adhesion molecule 1)
- Ighe (Immunoglobulin heavy constant epsilon)
- Tnf (tumor necrosis factor)
- Cyp2c38 (cytochrome P450, family 2, subfamily c, polypeptide 38)
- Dennd1b (DENN domain containing 1B)
- Ccl2 (C-C motif chemokine ligand 2)
- Ccr2 (C-C motif chemokine receptor 2)
- Chia1 (chitinase, acidic 1)
- H2-Eb1 (histocompatibility 2, class II antigen E beta)
- Il1b (interleukin 1 beta)
- Ccr6 (C-C motif chemokine receptor 6)
- Ccr1 (C-C motif chemokine receptor 1)
- Il17a (interleukin 17A)
- Cybb (cytochrome b-245, beta polypeptide)

Disease: aspergillosis
An opportunistic mycosis that involves a spectrum of diseases of humans and animals caused by members of the genus Aspergillus infecting lungs, brain, kidney, heart, bone, eyes, sinuses, skin and gastrointestinal tract. It is a serious illnesses in people with a weakened immune system.
Identifier: DOID:13564
Synonyms: aspergilloses; infection due to Aspergillus
Parent terms: is a allergic disease; is a opportunistic mycosis; is a Fungal Lung Diseases; is a Hyalohyphomycosis
Child terms with annotated genes: invasive aspergillosis (34)
